Organism: Homo sapiens
Source: Gene Ontology annotations
Aspect: biological process
Evidence codes: IDA direct assay

Genes annotated directly (3):
- SUMF1 (sulfatase modifying factor 1): involved in, IDA PMID:21224894; IDA PMID:25931126
- APOA2 (apolipoprotein A2): involved in, IDA PMID:12576517
- APOA1 (apolipoprotein A1): involved in, IDA PMID:12576517

Further genes annotated to more specific terms (3):
LOX, LOXL2, LOXL3

GO term: protein oxidation
The modification of a protein amino acid by oxidation.
Identifier: GO:0018158
Synonyms: protein amino acid oxidation
Parent terms: is a protein modification process
Child terms with annotated genes: peptidyl-lysine oxidation (3)
